Transcription factor: TET2 (tet methylcytosine dioxygenase 2)
Species: Homo sapiens
Database: ChEA3 tissue library, retina
Content: genes co-expressed with the factor in samples of this tissue

Co-expressed genes (300):
SHPRH, MBD5, KANSL1L, CEP162, AGO3, LRIG2, FER, MAGI2, ANKS1B, ZBTB37, FNTA, USP37, ZNF37BP, REV3L, N4BP2L2, ZNF660, TIGD1, TBCK, KIN, ANKRD36B, USP6NL, LRCH3, SUGT1, TRMT10B, MTHFD2L,
DDHD1, RP11-1023L17.1, UNC80, CCDC180, AKAP19, YAF2, AK9, ANGEL2, ZNF891, ZNF292, C2CD3, RP11-124L9.2, ZNF37A, RP11-453N18.1, ZNF445, DCHS2, CACNA1D, ATAD2B, POU5F2, RP11-484L7.2, USP15, UBN2, RP11-111M22.2, ZNF268, ZNF620,
POLR1HASP, TUT4, ZNF713, CSMD3, CCDC171, YIPF4, QTMAN, VPS13B, AC000367.1, SCYL3, NOPCHAP1, SCAF11, RP11-308D16.2, HMBOX1, POU2F1, XKR4, ATM, PLEKHA5, PCDHGA8, MDM4, SNX13, PBX1, CCDC66, METTL6, GPR137C,
GPALPP1, PREX2, GMEB1, INO80D, FAM151B, MTPAP, RP11-484L7.1, ZBTB20, CEP43, FOXP2, AC024560.3, CACNA1C, HECW2, RP11-497H16.7, ZNF717, HIBCH, SPICE1, PAPOLG, ZBTB43, PLG, CEP97, GPR83, INTU, RPAP2, RIPOR2,
NRXN1, RFTN2, PPIP5K2, SYT16, DRC8, PTPN20, LHCGR, RPS6KA5, LPAR6, SIMC1, WDFY3, GTF2IRD2, CCDC90B, CYSLTR2, HOOK3, CNTLN, ZBTB8B, KMT2C, MTCYBP14, STK31, CROCCP3, AFG1L, PEAK1, THAP6, LINS1,
ODF2L, ZMYM6, AFG2A, SFXN2, UBE3D, NEK5, ZNF250, B4GALNT2, RP11-10O17.1, NRDE2, PCDHB11, TEX35, RAD54L2, ZNF471, MCM9, CENPC, CNOT2, UBXN2A, CNOT6L, FRA10AC1, DMAC2L, ABHD18, CARF, ZNF280D, CFL1P1,
HYCC2, USF3, KIAA1328, FRYL, C12orf56, ASPA, CHD7, ACSBG1, ASH1L, ST18, XRN1, KMT2A, NDUFAF6, C2orf92, TYW5, GPR21, ST8SIA4, TERF1, ZNF788P, KAT6B, RP11-33B1.1, PUS7L, KIF27, RYR3, IBA57,
SDCCAG8, SLC22A25, LRP2BP, BTBD9, KLLN, SCAND2P, NHLRC2, RC3H1, CSMD1, RPP14, CHRM5, MAPKAPK5, GUSBP1, MRPS31P5, TET1, ZBTB16, DBT, GABPB2, ANKRD36, ADCYAP1R1, ZNF619, ATF7IP, AL365202.1, BBIP1, S100PBP,
TRDMT1, ABCB4, RSF1, AP4S1, AC010980.2, TRMT44, DCDC1, ANKRD36C, KSR2, ZBTB25, RP1-76C18.1, SSBP2, LRRTM4, CSPG4P12, ATE1, RASEF, IFT81, PLEKHA1, SOD2, IRAK1BP1, ESYT3, ZC3H8, NBPF1, ZEB2, HINFP,
CC2D2B, TSEN2, RP11-617J18.1, KDM7A, IRAK3, USP54, LRRTM1, SOX5, FAM228B, ZNF736, ZNF141, DELEC1, CCDC158, RP11-568K15.1, RP11-680E19.1, KPNA5, SLC60A2, ZNF273, KCNC4, ZDHHC15, CYP3A5, ZPBP2, SPATA6, BDP1, AVIL,
DGKB, ZBTB8A, ZNF462, ASB3, RGS22, SMIM8, SCD5, ZNF595, RFX3, TAMM41, C4orf17, TEDDM1, USP33, GRM7, KLRG1, ZNF678, RNF115, FBXO38, PDS5B, RP11-157K17.5, ENPP7P8, BAZ2B, TSPAN19, CTNNA3, KLHL32,
ZNF859P, TMEM161B, INSL6, SZT2, N4BP2, ADAM32, STARD9, EFHC1, NEU3, KIAA1958, CTD-2554C21.2, FLVCR1, UQCRHL, MAP3K13, GPR26, CHST5, SLCO5A1, SKIDA1, ARID1B, ADGRD1, ZNF124, SLC1A6, VPS54, WDR72, HLA-DQA1
